Transcription factor: FOXD4 (forkhead box D4)
Species: Homo sapiens
Database: ChEA3 tissue library, breast
Content: genes co-expressed with the factor in samples of this tissue

Co-expressed genes (300):
ORMDL3, AC112497.1, CLPTM1L, ZBTB45P1, RRH, FOXD4L1, HNRNPA0, ASS1P12, GRB7, SNRPB, STARD3, MRM1, TWNK, IFRD2, VHLL, GDF15, GSK3A, PSMC3IP, TMED7-TICAM2, ZMYND19, PRCC, PVR, DUSP12, BYSL, YDJC,
CDC25A, KDM4D, DCUN1D5, CCDC86, DOHH, SLC10A5, CDCA5, SSNA1, YRDC, TOMM40, SF3B4, AC087350.1, ZNHIT2, PSAT1, ENTR1, MRPL12, EN2, RANBP6, TMED6, PTBP1, SSRP1, CLP1, SPINDOC, FREY1, IDH3B,
RP11-751K21.1, ZBTB45P2, CSPG5, WDR46, PKMP3, TCEA1P4, EIF6, MRPS26, WDR18, DDX28, PDCL3P5, MGAT2, TSSC4, HMBS, EIF5A, ACTB, RAB34, ADM5, FCF1P2, EID2, RRS1, TLCD1, PPP1R14B, TSSK5P, HNRNPM,
SLC25A1P5, MRPL34, HNRNPL, C6orf52, HRAS, SDHAF1, FARSA, TMEM177, YAP1, SLC25A3, TOMM34, RP11-11A9.1, ZNF79, CCDC51, BSG, AJUBA, PIGW, AC069282.6, RP11-603B24.2, UBE2M, PSME3, HSPBP1, MRPS2, RP11-472B18.1, ZIC2,
SRSF9, CCDC124, DNAJC9, PRPF19, SGTA, C1orf122, ICMT, PFN1, YKT6, GIPC1, RAB35, CCT8, MED30, SMIM13, VARS1, KTI12, PCNPP1, CNTF, PFDN6, NELFB, SNAPC2, CUEDC2, RP11-573D15.1, PFDN1, FASTKD4,
FKBPL, PLAC8L1, EIF4H, WDR45B, CDC20, TMEM203, LMNB2, BCL2L1, PRPF31, EXT1, ZNF787, UFSP1, SH3BP5L, COTL1, DTYMK, FANCE, ZNF830, BAX, FJX1, EXOSC5, RP11-420C9.1, POLD2, RPS6KA4, CTC-281F24.5, ZCCHC18,
HMGA1, SLC35F2, SNRPC, PEX39, DHX30, SCAMP3, ZBTB9, CICP16, DBIP2, ITM2C, CDK16, C17orf100, HOXA10, RP11-496I2.5, THOP1, NACC1, KHSRP, PPIL1, ITGB1BP2, RAB5IF, RP11-403F21.4, TKT, MYPOP, CD320, CTC-436P18.5,
YY2, ZNF202, SRP68, PARS2, RBM15B, PARL, PSMD2, DBIL5P, TMEM160, UBE2D2, ARHGEF18, UCN, KCTD5, ERAL1, TMEM147, CCDC17, PGAM1, SLC3A2, PSMD13, FOXRED1, ITPA, SAC3D1, SRGAP2D, NT5C3B, FAM174C,
GALE, RP11-108F13.2, FAM168B, RPUSD2, HDGF, FEN1, RFC4, TMEM42, RAB5C, AAR2, MTNR1A, PES1, MTCO1P55, CFAP276, PPP5C, EIF4HP2, HPS6, CCNO, CBX8, RNF225, DNAJC11, SLC25A22, MGAT4B, C9orf40, ZWINT,
U2AF2, ZNF317, BABAM1, ADPRS, C19orf73, HOXD1, PRPF4, NOP16, TCF19, RP11-53M11.5, REXO4, BCL2L12, DOLPP1, BCS1L, ENDOG, MON1A, GTPBP3, TUBG1, PTGES, EMC6, CTD-2124B8.2, SCAND1, TSR3, EIF5P2, GSS,
PRSS35, CTU2, ADO, RP11-460N20.7, CTXN1, ZFAND3, PFDN2, PRMT5, RP11-211N8.3, MRPS24, RRP9, RACK1, TRIM41, CHTF8, ADAT3, MTX1, RPS19BP1, CAMK2N2, MTA2, AATF, ARPC5L, ADAM15, UCK2, HNRNPA1, CKS1B,
PRELID1P4, ARMC6, RAVER1, RBM42, ARHGDIA, H2AX, SIGMAR1, RIC8A, PROSER2, MRM3, RP11-320L11.2, CLTA, TMEM240, PRELID1, ZNF77, WNT8B, UBE2FP3, CATSPERZ, DAXX, VPS25, KCNE5, GEMIN4, AKT1S1, HIRA, CDCA7
